Organism: Homo sapiens
Source: Enrichr library HuBMAP ASCT plus B augmented w RNAseq Coexpression
Set type: marker genes of a cell type
Resource: https://hubmapconsortium.github.io/ccf-asct-reporter/

Genes (100):
A2M, ABCA1, ACTA2, ACVRL1, ADAMTS12, ADAMTS2, ADAMTS5, ADGRL4, ADH1B, AGTR1, ANGPT1, ANGPTL2, ASPN, C1QTNF5, C1S, CCDC80, CD248, CD36, CLEC3B, CMKLR1, COL14A1, COL15A1, COL1A1, COL1A2, COL3A1,
COL4A1, COL6A2, COL6A3, CPED1, CTSK, CXCL12, CYBRD1, CYYR1, DAB2, DCN, DPT, ECM2, ENPP2, FABP4, FAP, FBLN2, FBN1, FILIP1L, FMOD, FNDC1, GNG11, GSN, HGF, HNMT, HSPB7,
HTRA3, IGFBP7, ISLR, ITGA1, ITGB3, LAMA2, LDB2, LOC105370315, LRP1, LRRC32, LUM, LYVE1, MEDAG, MEOX2, MFAP4, MFAP5, MMP19, MMP2, MRC1, MRGPRF, MXRA5, MYL9, MYLK, NEXN, NID1,
NID2, OLFML1, OLFML2B, OLFML3, PCDH18, PDGFRA, PDGFRB, PID1, PLVAP, PODN, POSTN, PRRX1, RIN2, SERPING1, SFRP4, SGCD, SPARC, SYNPO2, TAGLN, TEK, TGFBI, THBS2, TNS1, VCAM1, VCAN

Gene list: Exc L5 Fezf2 Nrep-As1 (id:211)
